# regulation of modification of postsynaptic structure

Organism: Homo sapiens
Source: Harmonizome dataset SynGO Synaptic Gene Annotations
Set type: biological term
Association: gene-biological terms associations from curated gene annotations
Measurement: association by literature curation

Genes (19):
RHOA, STRN, CAMKV, MRTFA, EGLN1, PDXP, RHOB, NF1, CHMP2B, GSK3B, CDC42, MRTFB, ANK3, AGAP1, STRN4, MYO5B, CD44, PHACTR1, RAPGEF2
